# developmental delay postembryonic

Organism: Caenorhabditis elegans
Source: WormBase phenotype annotations

The developmental progression of an animal after the embryonic stage, over time, from its formation to its mature structure is delayed compared to control.

Genes whose perturbation gives this phenotype (46):
- ard-1 (3-hydroxyacyl-CoA dehydrogenase;3-hydroxyacyl-CoA dehydrogenase type-2): (RNAi) WBPaper00025054
- C08F8.2 (ATP-dependent RNA helicase SUV3 homolog, mitochondrial): (RNAi) WBPaper00025054
- cct-5 (T-complex protein 1 subunit epsilon): (RNAi) WBPaper00025054
- col-60 (Nematode cuticle collagen N-terminal domain-containing protein): (RNAi) WBPaper00025054
- daf-12 (Nuclear hormone receptor HR3;Nuclear hormone receptor family member daf-12): (allele) WBPaper00048971
- daf-36 (Cholesterol 7-desaturase): (allele) WBPaper00048971
- dbd-5 (uncharacterized protein): (RNAi) WBPaper00006039
- dbl-1 (Protein dbl-1): (allele) WBPaper00048971
- ddx-15 (Pre-mRNA-splicing factor ATP-dependent RNA helicase ddx-15;RNA helicase): (RNAi) WBPaper00025054
- dkc-1 (Putative H/ACA ribonucleoprotein complex subunit 4): (RNAi) WBPaper00025054
- dpt-1 (Dipeptidyl peptidase 3): (allele) WBPaper00032884
- elo-3 (Putative fatty acid elongase 3): (RNAi) WBPaper00025054
- emb-9 (Collagen alpha-1(IV) chain): (RNAi) WBPaper00025054
- F58B3.4 (NUC153 domain-containing protein): (RNAi) WBPaper00025054
- fzo-1 (Transmembrane GTPase fzo-1): (RNAi) WBPaper00025054
- ggtb-1 (putative geranylgeranyl transferase type-2 subunit beta): (RNAi) WBPaper00025054
- hpo-8 (Very-long-chain (3R)-3-hydroxyacyl-CoA dehydratase hpo-8): (RNAi) WBPaper00025054
- hsp-110 (Heat shock protein 110): (RNAi) WBPaper00025054; (RNAi) WBPaper00059669
- lars-2 (leucine--tRNA ligase): (RNAi) WBPaper00025054
- lgc-54 (Ligand-Gated ion Channel): (RNAi) WBPaper00025054
- lin-40 (DIOX_N domain-containing protein;ELM2 domain-containing protein): (RNAi) WBPaper00025054
- lpd-3 (Bridge-like lipid transfer protein family member 1 C-terminal domain-containing protein): (RNAi) WBPaper00025054
- mdt-15 (Mediator of RNA polymerase II transcription subunit 15): (RNAi) WBPaper00025054
- mig-15 (Serine/threonine-protein kinase mig-15): (RNAi) WBPaper00025054
- ooc-5 (Torsin-like protein): (RNAi) WBPaper00025054
- oxy-4 (putative cytosolic Fe-S cluster assembly factor oxy-4): (allele) WBPaper00033040
- pars-2 (Anticodon-binding domain-containing protein;Proline--tRNA ligase;putative proline--tRNA ligase, mitochondrial): (RNAi) WBPaper00025054
- pbrm-1 (Bromo domain-containing protein;HMG box domain-containing protein): (RNAi) WBPaper00025054
- pha-2 (Homeobox protein HEX homolog pha-2): (RNAi) WBPaper00025054
- phb-1 (Mitochondrial prohibitin complex protein 1): (RNAi) WBPaper00006039
- phb-2 (Mitochondrial prohibitin complex protein 2): (RNAi) WBPaper00006039
- pqn-87 (MATH domain-containing protein): (RNAi) WBPaper00025054
- rps-15 (Small ribosomal subunit protein uS19): (RNAi) WBPaper00029008
- rps-15A (Ribosomal Protein, Small subunit): (RNAi) WBPaper00029008
- rsr-2 (SRRM2 protein homolog rsr-2): (RNAi) WBPaper00025054
- rtcb-1 (RNA-splicing ligase RtcB homolog): (RNAi) WBPaper00025054
- sma-9 (Transcription factor sma-9): (allele) WBPaper00048971
- sod-2 (Superoxide dismutase): (allele) WBPaper00032884
- trmt-6 (tRNA (adenine(58)-N(1))-methyltransferase non-catalytic subunit TRM6): (RNAi) WBPaper00025054
- ufd-3 (PUL domain-containing protein;Ubiquitin fusion degradation protein 3 homolog): (RNAi) WBPaper00025054
- W03F9.1 (ZPR1 jelly-roll domain-containing protein;Zinc finger protein ZPR1 homolog): (RNAi) WBPaper00025054
- Y39A1A.22 (Xenotropic and polytropic retrovirus receptor 1 homolog): (RNAi) WBPaper00025054
- Y48A6B.3 (Putative H/ACA ribonucleoprotein complex subunit 2-like protein): (RNAi) WBPaper00025054
- zhit-3 (Box C/D snoRNA protein 1): (RNAi) WBPaper00025054
- ZK512.2 (ATP-dependent RNA helicase;putative ATP-dependent RNA helicase DDX55 homolog): (RNAi) WBPaper00025054
- ZK856.7 (uncharacterized protein): (RNAi) WBPaper00025054

Further genes annotated to more specific terms (6):
nath-10 B0035.20 taf-4 mttu-1 rict-1 ins-6

Identifier: WBPhenotype:0000045
Parent terms: is a postembryonic development variant; is a developmental delay
Child terms with annotated genes: delayed reproductive maturity (6)
